microtubule motor activity
Canis lupus familiaris, Gene Ontology annotations

A motor activity that generates movement along a microtubule, driven by ATP hydrolysis.

Identifier: GO:0003777
Synonyms: ATP-dependent microtubule motor activity
Parent terms: is a cytoskeletal motor activity; is a polypeptide conformation or assembly isomerase activity; is a ATP-dependent activity
Child terms with annotated genes: minus-end-directed microtubule motor activity (14); plus-end-directed microtubule motor activity (14)
Aspect: molecular function
Evidence codes: IBA biological aspect of ancestor; IEA electronic annotation

Genes annotated directly: enables, IEA; IBA (17):
KIF12, KIF13B, KIF14, KIF19, KIF20A, KIF20B, KIF21A, KIF22, KIF23, KIF2B, KIF2C, KIF3C, KIF4A, KIF6, KIF7, KIF9, LOC102153289

Genes annotated directly: enables, IEA (28):
CENPE, DNAI2, KIF11, KIF13A, KIF15, KIF16B, KIF17, KIF18A, KIF18B, KIF1A, KIF1B, KIF1C, KIF21B, KIF24, KIF25, KIF26A, KIF26B, KIF27, KIF2A, KIF3A, KIF3B, KIF5A, KIF5B, KIF5C, KIFC1,
KIFC2, KIFC3, LOC489893

Further genes annotated to more specific terms (14):
DNAH6, DNAH5, DNAH2, DYNC1H1, DNAH11, DNAH17, DNAH14, DNAH1, DNAH12, DNAH3, DNAH7, A0A8I3MY17, DNAH9, DNAH8
